Organism: Danio rerio
Source: Alliance of Genome Resources disease annotations
Evidence codes: IEA electronic annotation

Associated genes (2):
- ifnphi2 (interferon phi 2): implicated via orthology, IEA based on IFNA1 (Hsa), IFNA17 (Hsa)
- ifnphi3 (interferon phi 3): implicated via orthology, IEA based on IFNA1 (Hsa), IFNA17 (Hsa)

Disease: Crimean-Congo hemorrhagic fever
A viral infectious disease that is a hemorrhagic fever, has material basis in Crimean-Congo haemorrhagic fever virus (Orthonairovirus haemorrhagiae), which is transmitted by Hyalomma ticks. The infection has symptom headache, has symptom high fever, has symptom back pain, has symptom joint pain, has symptom stomach pain, has symptom vomiting, has symptom red eyes, has symptom flushed face, has symptom red throat, has symptom petechiae (red spots) on the palate, has symptom jaundice, has symptom nosebleeds, and has symptom blood in the feces and urine.
Identifier: DOID:12287
Synonyms: CHF Congo virus; Congo virus infection; Congo Virus Infections; Crimean hemorrhagic fever
Parent terms: is a Tick-Borne Diseases; is a Bunyaviridae Infections; is a Viral Hemorrhagic Fevers
